Organism: Homo sapiens
Source: DSigDB
Evidence: kinase inhibitor profiling, LINCS panel

Targets (42):
- RIPK2 (receptor interacting serine/threonine kinase 2): 4.3% of control activity at 10uM
- STK4 (serine/threonine kinase 4): 11.0% of control activity at 10uM
- MAP2K4 (mitogen-activated protein kinase kinase 4): 5.0% of control activity at 10uM
- TNK2 (tyrosine kinase non receptor 2): 6.9% of control activity at 10uM
- TGFBR2 (transforming growth factor beta receptor 2): 2.5% of control activity at 10uM
- RAF1 (Raf-1 proto-oncogene, serine/threonine kinase): 1.0% of control activity at 10uM
- MAP2K1 (mitogen-activated protein kinase kinase 1): 10.0% of control activity at 10uM
- PRKD1 (protein kinase D1): 8.2% of control activity at 10uM
- PI4KB (phosphatidylinositol 4-kinase beta): 0.7% of control activity at 10uM
- KIT (KIT proto-oncogene, receptor tyrosine kinase): 0.0% of control activity at 10uM; 0.1% of control activity at 10uM; 0.2% of control activity at 10uM
- HCK (HCK proto-oncogene, Src family tyrosine kinase): 13.0% of control activity at 10uM
- MAP2K2 (mitogen-activated protein kinase kinase 2): 5.4% of control activity at 10uM
- MAP4K5 (mitogen-activated protein kinase kinase kinase kinase 5): 6.4% of control activity at 10uM
- EPHB6 (EPH receptor B6): 5.8% of control activity at 10uM
- FLT3 (fms related receptor tyrosine kinase 3): 2.4% of control activity at 10uM; 7.2% of control activity at 10uM
- SIK1 (salt inducible kinase 1): 2.8% of control activity at 10uM
- CDK8 (cyclin dependent kinase 8): 4.6% of control activity at 10uM
- HUNK (hormonally up-regulated Neu-associated kinase): 9.1% of control activity at 10uM
- CSK (C-terminal Src kinase): 7.4% of control activity at 10uM
- MAP2K5 (mitogen-activated protein kinase kinase 5): 0.2% of control activity at 10uM
- CDK19 (cyclin dependent kinase 19): 0.8% of control activity at 10uM
- STK3 (serine/threonine kinase 3): 1.9% of control activity at 10uM
- LCK (LCK proto-oncogene, Src family tyrosine kinase): 1.6% of control activity at 10uM
- PDGFRB (platelet derived growth factor receptor beta): 0.2% of control activity at 10uM
- FYN (FYN proto-oncogene, Src family tyrosine kinase): 9.1% of control activity at 10uM
- BRAF (B-Raf proto-oncogene, serine/threonine kinase): 0.2% of control activity at 10uM; 0.0% of control activity at 10uM
- MAP3K20 (mitogen-activated protein kinase kinase kinase 20): 7.4% of control activity at 10uM
- SRMS (src-related kinase lacking C-terminal regulatory tyrosine and N-terminal myristylation sites): 0.1% of control activity at 10uM
- TNIK (TRAF2 and NCK interacting kinase): 15.0% of control activity at 10uM
- STK36 (serine/threonine kinase 36): 4.6% of control activity at 10uM
- BLK (BLK proto-oncogene, Src family tyrosine kinase): 2.2% of control activity at 10uM
- EIF2AK4 (eukaryotic translation initiation factor 2 alpha kinase 4): 0.6% of control activity at 10uM
- SLK (STE20 like kinase): 1.4% of control activity at 10uM
- AXL (AXL receptor tyrosine kinase): 8.4% of control activity at 10uM
- ABL1 (ABL proto-oncogene 1, non-receptor tyrosine kinase): 6.6% of control activity at 10uM; 4.4% of control activity at 10uM; 5.6% of control activity at 10uM
- PDGFRA (platelet derived growth factor receptor alpha): 0.5% of control activity at 10uM
- MYLK4 (myosin light chain kinase family member 4): 0.5% of control activity at 10uM
- DDR1 (discoidin domain receptor tyrosine kinase 1): 0.3% of control activity at 10uM
- FGR (FGR proto-oncogene, Src family tyrosine kinase): 9.2% of control activity at 10uM
- SRC (SRC proto-oncogene, non-receptor tyrosine kinase): 3.4% of control activity at 10uM
- CSF1R (colony stimulating factor 1 receptor): 8.0% of control activity at 10uM
- PTK6 (protein tyrosine kinase 6): 0.8% of control activity at 10uM

Compound: PLX4032
